GO term: DNA-templated transcription elongation
Species: Danio rerio
Database: Gene Ontology annotations
Description: The extension of an RNA molecule after transcription initiation and promoter clearance at a DNA-dependent RNA polymerase promoter by the addition of ribonucleotides catalyzed by an RNA polymerase.
Identifier: GO:0006354
Synonyms: DNA-dependent transcription, elongation; DNA-templated transcription, elongation; transcription elongation, DNA-dependent; transcriptional elongation, DNA-dependent
Parent terms: is a RNA biosynthetic process; part of DNA-templated transcription
Child terms with annotated genes: maintenance of transcriptional fidelity during transcription elongation (1); transcription elongation by RNA polymerase I (2); transcription elongation by RNA polymerase II (21); transcription elongation by mitochondrial RNA polymerase (1)
Aspect: biological process
Evidence codes: IBA biological aspect of ancestor; IEA electronic annotation

Genes annotated directly (1):
- supt5h (SPT5 homolog, DSIF elongation factor subunit): involved in, IEA

Genes annotated directly: involved in, IBA (4):
polr2b, aff4, aff3, polr3b

Further genes annotated to more specific terms (23):
- leo1 (LEO1 component of Paf1/RNA polymerase II complex)
- polr2i (RNA polymerase II subunit I)
- cdk9 (cyclin dependent kinase 9)
- polr1f (RNA polymerase I subunit F)
- elob (elongin B)
- tceanc2 (transcription elongation factor A (SII) N-terminal and central domain containing 2)
- supt6h (SPT6 homolog, histone chaperone and transcription elongation factor)
- eny2 (ENY2 transcription and export complex 2 subunit)
- eloal (elongin A, like)
- ell2 (elongation factor for RNA polymerase II 2)
- gtf2f2a (general transcription factor IIF subnit 2a)
- tcea3 (transcription elongation factor A (SII), 3)
- polr1d (RNA polymerase I and III subunit D)
- tcea2 (transcription elongation factor A (SII), 2)
- sart3 (spliceosome associated factor 3, U4/U6 recycling protein)
- skic8 (SKI8 subunit of superkiller complex)
- cdc73 (cell division cycle 73, Paf1/RNA polymerase II complex component, homolog (S. cerevisiae))
- pcid2 (PCI domain containing 2)
- supt4h1 (SPT4 homolog, DSIF elongation factor subunit)
- glyr1 (glyoxylate reductase 1 homolog (Arabidopsis))
- paf1 (PAF1 homolog, Paf1/RNA polymerase II complex component)
- tefm (transcription elongation factor, mitochondrial)
- polr2m (RNA polymerase II subunit M)
